Gene list: blue
Species: Homo sapiens
Database: Harmonizome dataset GeneRIF Biological Term Annotations
Set type: biological term
Association: gene-biological term associations from literature-supported statements describing functions of genes
Measurement: association by literature curation

Genes (35):
ABL1 APP BRAF CALB2 COL1A1 COL1A2 DOHH DUX4L1 EWSR1 GNA11 GNAQ HERC2 HGF HRAS MAPK8 MAPT MBD4 MITF NUP107 OPN1LW OPN1MW OPN1SW OPN4 PER2 POR
PRKAR1A PRNP PROM1 PTGS1 PTGS2 SIRT1 TARDBP TP53 WT1 ZNF469
